# iron import into cell

Organism: Homo sapiens
Source: Gene Ontology annotations
Aspect: biological process
Evidence codes: IDA direct assay; IEA electronic annotation; IMP mutant phenotype; NAS non-traceable author statement

The directed movement of iron ions from outside of a cell into the cytoplasmic compartment. This may occur via transport across the plasma membrane or via endocytosis.

Genes annotated directly (2):
- SLC11A2 (solute carrier family 11 member 2): involved in, IDA PMID:17109629; NAS (occurs in CL:1000338) PMID:9990067
- SLC39A14 (solute carrier family 39 member 14): involved in, IMP PMID:20682781; IEA

Further genes annotated to more specific terms (4):
CYBRD1, SLC39A8, TFR2, TFRC

Identifier: GO:0033212
Parent terms: is a iron ion transport; is a intracellular iron ion homeostasis; is a establishment of localization in cell
Child terms with annotated genes: iron ion import across plasma membrane (2); endocytic iron import into cell (2)
